Disease: neurodevelopmental disorder with seizures, spastic tetraparesis, and vision impairment
Species: Homo sapiens
Database: Alliance of Genome Resources disease annotations
Description: An autosomal recessive intellectual developmental disorder characterized by severe intellectual disability, spastic tetraparesis, reduced vision, and epilepsy, associated with severe hydrocephalus, corpus callosum agenesis/hypoplasia, mild ventricular dilation, optic nerve hypoplasia, and white matter reduction that has material basis in homozygous or compound heterozygous mutation in the FSD1L gene on chromosome 9q31.
Identifier: DOID:0070818
Synonyms: NEDSTV
Parent terms: is a autosomal recessive intellectual developmental disorder; is a epilepsy; is a Vision Disorders; is a Developmental Disabilities
Evidence codes: IAGP association of genotype and phenotype

Associated genes (1):
- FSD1L (fibronectin type III and SPRY domain containing 1 like): implicated, IAGP
